ventricular compact myocardium morphogenesis
Bos taurus, Gene Ontology annotations

The process in which the anatomical structures of the compact cardiac ventricle muscle are generated and organized.

Identifier: GO:0003223
Parent terms: is a ventricular cardiac muscle tissue morphogenesis
Aspect: biological process
Evidence codes: IEA electronic annotation

Genes annotated directly: involved in, IEA (4):
DSP, LRP2, NOG, POU4F1
